Gene set: Activation of the pre-replicative complex
Species: Homo sapiens
Database: Harmonizome dataset Reactome Pathways 2014
Link: http://www.reactome.org/PathwayBrowser/#/R-HSA-68962
Set type: pathway

Genes (30):
- CDC45 (cell division cycle 45)
- CDC6 (cell division cycle 6)
- CDC7 (cell division cycle 7)
- CDK2 (cyclin dependent kinase 2)
- CDT1 (chromatin licensing and DNA replication factor 1)
- DBF4 (DBF4-CDC7 kinase regulatory subunit)
- MCM10 (minichromosome maintenance 10 replication initiation factor)
- MCM2 (minichromosome maintenance complex component 2)
- MCM3 (minichromosome maintenance complex component 3)
- MCM4 (minichromosome maintenance complex component 4)
- MCM5 (minichromosome maintenance complex component 5)
- MCM6 (minichromosome maintenance complex component 6)
- MCM7 (minichromosome maintenance complex component 7)
- MCM8 (minichromosome maintenance 8 homologous recombination repair factor)
- ORC1 (origin recognition complex subunit 1)
- ORC2 (origin recognition complex subunit 2)
- ORC3 (origin recognition complex subunit 3)
- ORC4 (origin recognition complex subunit 4)
- ORC5 (origin recognition complex subunit 5)
- ORC6 (origin recognition complex subunit 6)
- POLA1 (DNA polymerase alpha 1, catalytic subunit)
- POLA2 (DNA polymerase alpha 2, accessory subunit)
- POLE (DNA polymerase epsilon, catalytic subunit)
- POLE2 (DNA polymerase epsilon 2, accessory subunit)
- PRIM1 (DNA primase subunit 1)
- PRIM2 (DNA primase subunit 2)
- RPA1 (replication protein A1)
- RPA2 (replication protein A2)
- RPA3 (replication protein A3)
- RPA4 (replication protein A4)
